microRNA set: respiratory burst (GO:0045730)
Species: Homo sapiens
Database: miEAA, GO Annotations indirect mature

microRNAs (282):
hsa-miR-3934-5p, hsa-miR-586, hsa-miR-204-5p, hsa-miR-4755-5p, hsa-miR-144-3p, hsa-miR-576-5p, hsa-miR-34a-5p, hsa-miR-6833-5p, hsa-miR-17-5p, hsa-miR-374a-3p, hsa-miR-5701, hsa-miR-6810-5p, hsa-miR-1238-3p, hsa-miR-3144-5p, hsa-miR-30b-3p, hsa-miR-194-5p, hsa-miR-4685-3p, hsa-miR-6852-5p, hsa-miR-4446-5p, hsa-miR-3944-5p, hsa-miR-4504, hsa-miR-6865-5p, hsa-miR-1297, hsa-miR-6763-5p, hsa-miR-4753-3p,
hsa-miR-6756-3p, hsa-miR-4716-3p, hsa-miR-939-5p, hsa-miR-4489, hsa-miR-4720-3p, hsa-miR-300, hsa-miR-650, hsa-miR-627-3p, hsa-miR-6734-3p, hsa-miR-3622b-5p, hsa-miR-583, hsa-miR-7977, hsa-miR-3194-5p, hsa-miR-532-5p, hsa-miR-106b-5p, hsa-miR-875-5p, hsa-miR-582-5p, hsa-miR-3155a, hsa-miR-183-3p, hsa-miR-101-3p, hsa-miR-6867-3p, hsa-miR-1248, hsa-miR-6815-5p, hsa-miR-7106-5p, hsa-miR-4260,
hsa-miR-548c-3p, hsa-miR-381-3p, hsa-miR-483-5p, hsa-miR-2110, hsa-miR-101-5p, hsa-miR-3137, hsa-miR-6809-3p, hsa-miR-4441, hsa-miR-6802-5p, hsa-miR-670-3p, hsa-miR-15b-5p, hsa-miR-136-5p, hsa-miR-6124, hsa-miR-1252-5p, hsa-miR-4258, hsa-miR-6873-5p, hsa-miR-4531, hsa-miR-483-3p, hsa-miR-4510, hsa-miR-1321, hsa-miR-3938, hsa-miR-1343-5p, hsa-miR-4760-3p, hsa-miR-6754-5p, hsa-miR-6794-5p,
hsa-miR-6742-3p, hsa-let-7a-5p, hsa-miR-3144-3p, hsa-miR-4434, hsa-miR-3175, hsa-miR-410-3p, hsa-miR-5703, hsa-miR-3127-3p, hsa-miR-146a-5p, hsa-miR-5006-3p, hsa-miR-5587-5p, hsa-miR-5189-3p, hsa-miR-515-5p, hsa-miR-16-5p, hsa-miR-96-5p, hsa-miR-4446-3p, hsa-miR-6859-3p, hsa-miR-3686, hsa-miR-6829-5p, hsa-miR-4774-3p, hsa-miR-4667-5p, hsa-miR-6760-5p, hsa-miR-5011-5p, hsa-miR-3155b, hsa-miR-1276,
hsa-miR-6813-3p, hsa-miR-425-3p, hsa-miR-6133, hsa-miR-3692-3p, hsa-miR-1207-5p, hsa-miR-4688, hsa-miR-7845-5p, hsa-miR-6826-3p, hsa-miR-4311, hsa-miR-3190-3p, hsa-miR-6846-5p, hsa-miR-6130, hsa-miR-589-5p, hsa-miR-130b-5p, hsa-miR-939-3p, hsa-miR-193b-3p, hsa-miR-6845-3p, hsa-miR-6892-3p, hsa-miR-624-3p, hsa-miR-196a-5p, hsa-miR-6875-5p, hsa-miR-339-5p, hsa-miR-6743-5p, hsa-miR-186-5p, hsa-miR-6783-3p,
hsa-miR-155-5p, hsa-miR-548t-5p, hsa-miR-4728-5p, hsa-miR-190a-3p, hsa-miR-192-3p, hsa-miR-423-5p, hsa-miR-4697-3p, hsa-miR-4302, hsa-miR-4448, hsa-miR-4776-3p, hsa-miR-3689a-3p, hsa-miR-4752, hsa-miR-651-3p, hsa-miR-6733-3p, hsa-miR-26b-5p, hsa-miR-3689c, hsa-miR-6853-5p, hsa-miR-92b-3p, hsa-miR-6887-3p, hsa-miR-122-5p, hsa-miR-6825-5p, hsa-miR-3665, hsa-miR-6805-5p, hsa-miR-548m, hsa-miR-4756-5p,
hsa-miR-657, hsa-miR-942-5p, hsa-miR-1199-3p, hsa-miR-20b-3p, hsa-miR-324-5p, hsa-miR-361-5p, hsa-miR-1277-5p, hsa-miR-124-3p, hsa-miR-33a-3p, hsa-miR-6732-5p, hsa-miR-568, hsa-miR-2115-3p, hsa-miR-6812-3p, hsa-miR-6516-3p, hsa-miR-4465, hsa-miR-4687-5p, hsa-miR-3689b-3p, hsa-miR-6129, hsa-miR-3191-3p, hsa-miR-182-5p, hsa-miR-5572, hsa-miR-615-3p, hsa-miR-1178-5p, hsa-miR-181d-5p, hsa-miR-3612,
hsa-miR-574-3p, hsa-miR-373-3p, hsa-miR-374a-5p, hsa-miR-664b-5p, hsa-miR-6772-3p, hsa-miR-6127, hsa-miR-4736, hsa-miR-4799-5p, hsa-miR-142-3p, hsa-miR-484, hsa-miR-6504-3p, hsa-miR-5590-3p, hsa-miR-331-3p, hsa-miR-6513-3p, hsa-miR-3662, hsa-miR-149-3p, hsa-miR-6785-5p, hsa-miR-3183, hsa-miR-6795-3p, hsa-miR-6778-5p, hsa-miR-1233-5p, hsa-miR-6762-3p, hsa-miR-4469, hsa-miR-6804-5p, hsa-miR-5700,
hsa-miR-26a-5p, hsa-miR-1273h-5p, hsa-miR-7106-3p, hsa-miR-450a-2-3p, hsa-miR-3609, hsa-miR-1237-3p, hsa-miR-548ah-5p, hsa-miR-1343-3p, hsa-miR-3200-3p, hsa-miR-8055, hsa-miR-4516, hsa-miR-30c-5p, hsa-miR-4640-3p, hsa-miR-335-5p, hsa-miR-6853-3p, hsa-miR-6880-5p, hsa-miR-885-5p, hsa-miR-5692c, hsa-miR-1908-3p, hsa-miR-3907, hsa-miR-6884-3p, hsa-miR-4652-5p, hsa-miR-664a-3p, hsa-miR-5692b, hsa-miR-6779-5p,
hsa-miR-570-3p, hsa-miR-542-3p, hsa-miR-5697, hsa-miR-2467-3p, hsa-miR-1282, hsa-miR-4723-3p, hsa-miR-196a-3p, hsa-miR-3148, hsa-miR-143-5p, hsa-miR-365b-3p, hsa-miR-4645-3p, hsa-miR-6848-5p, hsa-miR-365a-3p, hsa-miR-142-5p, hsa-miR-656-3p, hsa-miR-340-5p, hsa-miR-4739, hsa-miR-519e-5p, hsa-miR-8089, hsa-miR-7113-3p, hsa-miR-7150, hsa-miR-7112-5p, hsa-miR-4700-5p, hsa-miR-6799-5p, hsa-miR-3184-5p,
hsa-miR-6801-5p, hsa-miR-6883-5p, hsa-miR-5007-5p, hsa-miR-4270, hsa-miR-3150a-3p, hsa-miR-6780a-5p, hsa-miR-3163, hsa-miR-4763-3p, hsa-miR-6857-5p, hsa-miR-374b-5p, hsa-miR-3126-5p, hsa-miR-655-3p, hsa-miR-148b-3p, hsa-miR-652-3p, hsa-miR-34b-3p, hsa-miR-4278, hsa-miR-548az-5p, hsa-miR-6721-5p, hsa-miR-129-5p, hsa-miR-6769b-3p, hsa-miR-320a-3p, hsa-miR-132-3p, hsa-miR-3152-5p, hsa-miR-4268, hsa-miR-93-5p,
hsa-miR-374c-5p, hsa-miR-486-3p, hsa-miR-16-1-3p, hsa-miR-4287, hsa-miR-30c-2-3p, hsa-miR-369-3p, hsa-miR-224-5p
